ribosomal large subunit assembly
Danio rerio, Gene Ontology annotations

The aggregation, arrangement and bonding together of constituent RNAs and proteins to form the large ribosomal subunit.

Identifier: GO:0000027
Parent terms: is a protein-RNA complex assembly; part of ribosome assembly; part of ribosomal large subunit biogenesis
Child terms with annotated genes: assembly of large subunit precursor of preribosome (1); mitochondrial large ribosomal subunit assembly (4)
Aspect: biological process
Evidence codes: IBA biological aspect of ancestor; IEA electronic annotation

Genes annotated directly (3):
- nop53 (NOP53 ribosome biogenesis factor): involved in, IEA
- brix1 (biogenesis of ribosomes BRX1): involved in, IBA
- mdn1 (midasin AAA ATPase 1): involved in, IEA; IBA

Further genes annotated to more specific terms (5):
- eif6 (eukaryotic translation initiation factor 6)
- gtpbp10 (GTP binding protein 10)
- malsu1 (mitochondrial assembly of ribosomal large subunit 1)
- mrm2 (mitochondrial rRNA methyltransferase 2)
- mtg1 (mitochondrial ribosome-associated GTPase 1)
